Organism: Homo sapiens
Source: Harmonizome dataset GeneRIF Biological Term Annotations
Set type: biological term
Association: gene-biological term associations from literature-supported statements describing functions of genes
Measurement: association by literature curation

Genes (12):
F2, IL32, F10, TNFSF10, CD40LG, SH2B3, TEK, A3GALT2, NT5C1A, ABCB5, APOBEC3C, CD40

Set: xenotransplantation
Transplantation between animals of different species. (Experimental Factor Ontology, EFO_0003942)
